Phenotype: edematous circulatory system
Species: Xenopus laevis
Database: Xenbase phenotype annotations
Description: Abnormal accumulation of fluid in circulatory system.
Identifier: XPO:0141328
Synonyms: edema in circulatory system; oedema in circulatory system

Genes whose perturbation gives this phenotype (1):
- cfap43.L (cilia and flagella associated protein 43 L homeolog): CRISPR PMID:31884020
